Organism: Homo sapiens
Source: Gene Ontology annotations
Aspect: biological process
Further genes annotated only to more specific terms: 424
Evidence codes: EXP inferred from experiment; IBA biological aspect of ancestor; IC inferred by curator; IDA direct assay; IEA electronic annotation; IEP expression pattern; IGI genetic interaction; IMP mutant phenotype; ISS sequence or structural similarity; NAS non-traceable author statement; TAS traceable author statement

Genes annotated directly (283):
- UBE2E2: acts upstream of or within, IMP PMID:21628527
- DELE1: involved in, IDA PMID:37832546
- MORC2 (MORC family CW-type zinc finger 2): involved in, IDA PMID:23260667
- UFL1: involved in, IDA PMID:30783677; IDA PMID:32807901
- H2AX: involved in, IDA PMID:15149599; IMP PMID:27248496; IBA
- PSMB7: involved in, NAS PMID:32134919
- RAD17: involved in, IMP PMID:15538388; IEA
- ZRANB3: involved in, IDA PMID:22704558; IDA PMID:22705370; IDA PMID:22759634; IDA PMID:28621305
- USP28: involved in, IDA PMID:17873522
- RNF168: involved in, IDA PMID:19500350; IDA PMID:20550933; IDA PMID:22373579; IDA PMID:22508508; 1 more
- TAF1: involved in, IDA PMID:24289924
- BRCA2: involved in, IDA PMID:12442171; IEA
- PSMB5: involved in, NAS PMID:32134919
- CRADD (CARD and death domain containing adaptor protein): involved in, NAS PMID:15073321
- TP53: acts upstream of or within, IDA PMID:14744935 | involved in, IDA PMID:15710329; IDA PMID:17938203; IMP PMID:24356969; IDA PMID:30089260
- UHRF1: involved in, TAS PMID:33939809
- OTUB1: involved in, IDA PMID:20725033; IBA
- MICA: involved in, IDA PMID:15995699
- TP73 (tumor protein p73): involved in, IDA PMID:18174154; IEA
- ASH2L (ASH2 like, histone lysine methyltransferase complex subunit): acts upstream of or within, IDA PMID:17500065
- SLF1: involved in, IDA PMID:25931565; IBA; IEA
- ZNF385A: involved in, ISS
- PHF13: involved in, IDA PMID:23034801
- CCND1: involved in, IDA PMID:19412162
- SUV39H1: acts upstream of or within, IDA PMID:23509280
- KIN: involved in, IEP PMID:12853634; IBA; IEA
- FBH1: involved in, IDA PMID:19736316; IDA PMID:23361013; IDA PMID:25585578
- RAD50 (RAD50 double strand break repair protein): acts upstream of or within, IDA PMID:17500065
- FAM111A: involved in, IDA PMID:32165630
- PSMA4: involved in, NAS PMID:32134919
- PRKCD: involved in, IMP (has input BCLAF1; has input TP53) PMID:17938203
- BOD1L1: involved in, IDA PMID:26166705
- CCNK: acts upstream of or within, IMP PMID:22012619
- CSNK2A1: involved in, IDA PMID:18411307; IDA PMID:18583988; IDA PMID:20545769; IDA PMID:30898438; 1 more
- MDC1: involved in, IDA PMID:30898438; IBA
- FLYWCH1: involved in, IMP PMID:33924684
- TOPORS: involved in, IDA PMID:15735665
- PRKDC (protein kinase, DNA-activated, catalytic subunit): involved in, IDA PMID:26237645; IDA PMID:29478807; IDA PMID:35460603
- MCL1: acts upstream of or within, IMP PMID:20467439
- VCPIP1: involved in, IDA PMID:32649882
- USP10: involved in, IMP PMID:25861989
- ALKBH7: involved in, IDA PMID:23666923; IEA
- CIP2A: involved in, IDA PMID:35842428; IDA PMID:37165191; IDA PMID:37316668
- ENDOG: involved in, IMP PMID:33473107
- PPP1R15A: involved in, TAS PMID:9153226
- PSMA3: involved in, NAS PMID:32134919
- HMCES: involved in, IDA PMID:30554877; IDA PMID:31235913; IDA PMID:32492421; IDA PMID:36608669; 3 more
- TRIR: involved in, IDA PMID:31272138
- SMARCA5: involved in, NAS PMID:19092802
- RPS3: involved in, IEP PMID:17560175
- CTLA4: involved in, IMP PMID:17875758
- UBQLN4: involved in, IDA PMID:30612738
- ING2: involved in, NAS PMID:21124965
- USP47: involved in, IMP PMID:21362556
- PIAS1: involved in, IDA PMID:36050397
- HELB: involved in, IDA PMID:26774285; IBA; IEA
- GNB1L: involved in, IMP PMID:37541219
- PAK1: involved in, IDA PMID:23260667
- NABP1: involved in, IMP PMID:19683501
- SMC6: involved in, IDA PMID:11408570; IDA PMID:25931565
- CGAS: involved in, IDA PMID:28738408; IBA
- NFAT5: involved in, IDA PMID:34049076
- RAD51AP1: involved in, IDA PMID:17996710; IDA PMID:17996711
- FBXW7: involved in, IDA PMID:17873522
- MRNIP: involved in, IMP PMID:27568553
- USP16: involved in, IDA PMID:20550933
- METTL3: involved in, IDA PMID:28297716; NAS PMID:37349284
- VAV3: involved in, IMP PMID:17875758
- SHPRH (SNF2 histone linker PHD RING helicase): acts upstream of or within, IDA PMID:25023518 | involved in, IBA
- PSME4: involved in, NAS PMID:32134919; ISS; IEA
- MTREX: involved in, IMP PMID:29902117
- PARP2: involved in, IDA (part of DNA repair) PMID:34108479
- DCUN1D5: involved in, IMP PMID:23098533; IMP PMID:26906416
- ETAA1: involved in, IDA PMID:27723717; IDA PMID:27723720; IBA
- RPTOR: involved in, NAS PMID:17041623
- XIAP: involved in, IEP PMID:18049476
- SIRT7: involved in, IDA PMID:30944854
- USP51: involved in, IDA PMID:27083998; IDA PMID:34188037
- TIMELESS: involved in, IMP PMID:23797032; ISS; IEA
- BCL2: involved in, IMP PMID:17875758
- CDKN1A: involved in, IMP PMID:20160708; IBA; IEA
- DCPH1: involved in, IMP PMID:25732820; IBA
- SIRT1: involved in, IDA PMID:18203716; IBA
- CHCHD6: involved in, IDA PMID:22228767; IBA
- HPF1: involved in, IMP PMID:27067600; IMP PMID:29480802; IEA
- FMN2: involved in, IMP PMID:23375502; IDA PMID:26287480
- NRDE2: involved in, IMP PMID:29902117
- TIGAR (TP53 induced glycolysis regulatory phosphatase): involved in, IDA PMID:25928429
- APBB1: involved in, IDA PMID:18468999; IBA
- INIP: involved in, IMP PMID:19683501; IEA
- PIDD1: involved in, NAS PMID:15073321; IDA PMID:21726810; IEA
- BARD1: involved in, NAS PMID:15905410; NAS PMID:16651405
- DDIT3: involved in, TAS PMID:1339368
- XRCC3: involved in, TAS PMID:7603995
- IRF3: involved in, TAS PMID:16979567
- UBE2B: involved in, IDA PMID:14981545
- MCM9: involved in, IDA PMID:22771115; IEA
- TAOK1: involved in, IDA PMID:17396146
- HUS1: involved in, TAS PMID:9872989
- NPAS2: involved in, IMP PMID:18819933
- DTL: involved in, IMP PMID:16949367; IDA PMID:20129063; IEA
- FBXO31: involved in, IDA PMID:19412162; IDA PMID:24936062; IDA PMID:26124108; IDA PMID:30171069
- RBBP5: acts upstream of or within, IDA PMID:17500065
- FANCL: involved in, IMP PMID:16916645
- BRCA1: involved in, TAS PMID:10910365; NAS PMID:16651405; IEA
- KAT5: involved in, IDA PMID:33076429; IEA
- RAD9A: involved in, IDA PMID:9872989
- RIF1: involved in, IDA PMID:28241136
- ZNF432: involved in, IDA PMID:37823600
- SPDYA: involved in, IDA PMID:12839962
- LYN: involved in, IDA PMID:11517336; IBA
- CDK1: involved in, IDA PMID:19202191
- PSMB1: involved in, NAS PMID:32134919
- PCLAF: involved in, IDA PMID:21628590; IDA PMID:23000965; IEA
- FBXO45: involved in, IDA PMID:19581926
- DDB1: involved in, IMP PMID:16949367; EXP PMID:22118460; ISS
- PAXIP1: involved in, IBA; IEA
- MLST8: involved in, NAS PMID:17041623
- SPINDOC: involved in, IDA PMID:34737271
- RAD1: involved in, TAS PMID:9872989
- DDB2: involved in, EXP PMID:22118460; ISS
- PRMT1: involved in, IDA PMID:15741314; IDA PMID:16294045
- FBXO5: involved in, IMP PMID:17875940
- DDX11: involved in, IMP PMID:23797032
- MSL2 (MSL complex subunit 2): involved in, IDA PMID:19033443; IDA PMID:23874665
- UBA1: involved in, IDA PMID:22456334; IBA
- PSMB2 (proteasome 20S subunit beta 2): involved in, NAS PMID:32134919
- TRAIP: involved in, IDA PMID:26711499; IDA PMID:27462463
- WAC: involved in, IMP PMID:21329877
- PSEN1: involved in, IDA (occurs in urinary bladder) PMID:25542424
- SUSD6: involved in, IDA PMID:24652652; IBA
- CHEK2: acts upstream of or within, IDA PMID:24550317 | involved in, IMP PMID:16481012; TAS PMID:9836640; TAS PMID:9889122
- BCL6: involved in, IDA PMID:15577913
- MAPT: involved in, IMP (occurs in neuron; part of regulation of cellular response to heat) PMID:21131359
- NCOA6: acts upstream of or within, IDA PMID:17500065
- FAAP20: involved in, IDA PMID:22266823; IDA PMID:22343915; IDA PMID:22396592; IDA PMID:22705371; 1 more
- BRD4: involved in, IMP PMID:23728299
- SAMHD1: involved in, IDA PMID:28834754; IDA PMID:29670289
- MIR193A: involved in, IDA (occurs in urinary bladder) PMID:25542424
- CBX1: involved in, IMP PMID:27248496; IEA
- ATM (ATM serine/threonine kinase): acts upstream of or within, IMP PMID:24550317 | involved in, IDA PMID:10611322; IDA PMID:16213212; IMP PMID:17875758; IDA PMID:19412162; 6 more
- YY1: involved in, IMP PMID:18026119; IBA; IEA
- PSMA1: involved in, NAS PMID:32134919
- PSMA5: involved in, NAS PMID:32134919
- SMARCAL1: involved in, IMP PMID:19793862
- TP63: involved in, IDA PMID:19451233; IEA
- NABP2: involved in, IMP PMID:18449195; IMP PMID:19683501
- ERCC6L2: involved in, IDA PMID:37014751
- METTL14: involved in, NAS PMID:37349284
- TAOK3: involved in, IDA PMID:17396146
- NOP53: involved in, IMP PMID:27829214
- BKGD: involved in, IMP PMID:37277441
- TAOK2: involved in, IDA PMID:17396146
- PLK3: involved in, IMP PMID:16481012; IDA PMID:19490146; IBA
- DYRK2: involved in, IEP PMID:19965871
- RBX1: involved in, EXP PMID:22118460; IDA PMID:26124108; IDA PMID:30171069; ISS
- SETX: involved in, IDA PMID:17562789
- FH: involved in, IDA PMID:20231875; IDA PMID:26237645
- FANCG: involved in, IBA; IEA
- TP53BP1: acts upstream of or within, IDA PMID:17500065 | involved in, IDA PMID:27153538; IDA PMID:28241136
- ZBTB40: involved in, IDA PMID:17525332
- DGCR8: involved in, IDA PMID:34188037
- CUL4B (cullin 4B): involved in, IBA; ISS
- RBBP6: involved in, IMP PMID:24726359
- ZBTB4 (zinc finger and BTB domain containing 4): involved in, IDA PMID:19448668
- NEDD4: involved in, IMP PMID:17996703
- OARD1: involved in, IMP PMID:23481255; IBA
- RNF169: involved in, IMP PMID:22492721; IDA PMID:22733822
- SMC5: involved in, IDA PMID:11408570; IDA PMID:25931565
- ATAD3A: involved in, IDA PMID:37832546
- PSMB4: involved in, NAS PMID:32134919
- TRIM28: involved in, IDA PMID:41109928
- STK11: involved in, IMP PMID:25329316; IBA; IEA
- CDKN2AIP: involved in, IDA PMID:24825908; IBA
- CHEK1 (checkpoint kinase 1): involved in, IMP PMID:20932473; ISS
- HROB: involved in, IMP PMID:31467087
- CENPS: involved in, IMP PMID:20347428; IDA PMID:20347429
- BABAM2: involved in, IEP PMID:7826398
- PSMB6: involved in, NAS PMID:32134919
- ZBTB1: involved in, IMP PMID:24657165
- MTOR: involved in, NAS PMID:17041623
- CHD1L: involved in, IDA PMID:19661379; IDA PMID:29220652; IDA PMID:29220653; IBA
- MASTL: involved in, ISS
- VRK1: involved in, IDA PMID:33076429; IBA
- SETD7: acts upstream of or within, IDA PMID:23509280
- TIPIN (TIMELESS interacting protein): involved in, IEA; IBA
- METTL22: involved in, TAS
- ZDHHC16: involved in, ISS; IBA; IEA
- CASP9: involved in, IDA PMID:15657060; IMP PMID:15657060; IEA
- CIB1: involved in, IDA PMID:12011095
- NSMCE1: involved in, IMP PMID:18086888
- WDR76: involved in, IMP PMID:27248496
- STK38: involved in, IDA PMID:32537488
- IKBKG: involved in, IDA PMID:14651848; IMP PMID:25861989
- MRE11: acts upstream of or within, IDA PMID:17500065 | involved in, IDA PMID:29670289
- BTG2: acts upstream of or within, IDA PMID:8944033
- AFF1: involved in, IDA PMID:41062835
- CBX3: involved in, IMP PMID:27248496; IEA
- PSMA7: involved in, NAS PMID:32134919
- RAD51: involved in, IDA PMID:12442171; IDA PMID:17996710; IDA PMID:17996711; IDA PMID:23509288; 3 more
- ACER2: involved in, IDA PMID:26943039
- MAPKAPK2 (MAPK activated protein kinase 2): involved in, IMP PMID:20932473
- PSMA2: involved in, NAS PMID:32134919
- BCL3: involved in, IDA PMID:16384933
- MCM7: involved in, IMP PMID:15538388
- GNL1: involved in, IDA PMID:17525332
- ALKBH8: involved in, IDA PMID:20308323
- CBX5: involved in, IMP PMID:27248496; IEA
- BRAT1: involved in, IMP PMID:25631046; IEA; IBA
- CDK3: acts upstream of or within, IDA PMID:24550317
- WDR48: involved in, IDA PMID:27239033; IDA PMID:27463890; IEA
- UBE2T: involved in, IMP PMID:16916645; IBA
- MCM8: involved in, IDA PMID:22771115; IEA
- INTS3: involved in, IMP PMID:19683501
- MAPK15: involved in, IDA PMID:19166846
- ZC3H12A: involved in, IMP PMID:25861989
- WRN: involved in, IDA PMID:18203716
- YAP1: involved in, IDA PMID:18280240
- PSMA6: involved in, NAS PMID:32134919
- MEN1: involved in, IDA PMID:16690369; IBA
- SLFN11: involved in, IDA PMID:29395061
- OGG1: acts upstream of or within, IGI with RAD52 PMID:19506022
- TANK: involved in, IMP PMID:25861989
- BAZ1B: involved in, IDA PMID:19092802; NAS PMID:19092802; IBA
- RFWD3: involved in, IDA PMID:26474068; IDA PMID:28575657; IDA PMID:28575658
- SPRTN: involved in, IDA PMID:22681887; IDA PMID:22894931; IDA PMID:22902628; IDA PMID:23042605; 7 more
- XRCC5: involved in, IMP PMID:27248496
- CUL4A: involved in, EXP PMID:22118460; IBA; IEA
- ABL1 (ABL proto-oncogene 1, non-receptor tyrosine kinase): involved in, IDA PMID:15657060
- BRSK1: involved in, IDA PMID:15150265
- CASP2: involved in, NAS PMID:15073321
- NIPBL: involved in, IMP PMID:17468178
- HLTF: acts upstream of or within, IDA PMID:18316726; IDA PMID:18719106
- BCLAF1: involved in, IMP (has input TP53) PMID:17938203
- MACROD1: involved in, IMP PMID:23474712; IBA
- NEK4 (NIMA related kinase 4): involved in, IMP PMID:22851694; IBA
- FOXP1: involved in, IMP PMID:30111844
- MIR34A: involved in, IDA PMID:30111844
- MYC: involved in, IDA PMID:17873522
- SLF2: involved in, IDA PMID:25931565; IBA
- NSMCE4A: involved in, IMP PMID:18086888
- IER3: acts upstream of or within, IMP PMID:20467439
- BLM: involved in, IMP PMID:12818200; IDA PMID:23509288
- POLQ: involved in, IDA PMID:25642963; IDA PMID:25643323
- VCP: involved in, IDA PMID:16140914; IDA PMID:22120668; IDA PMID:23042605
- ATR: involved in, IDA PMID:11673449; TAS PMID:15538388; IDA PMID:27723717; IDA PMID:27723720; 2 more
- HERC2 (HECT and RLD domain containing E3 ubiquitin protein ligase 2): involved in, IDA PMID:22508508
- ATF2: involved in, IMP PMID:15916964; IDA PMID:22304920; IEA
- CCDC13: acts upstream of or within, IMP PMID:24816561
- PARP1: acts upstream of or within, IMP PMID:24550317 | involved in, IDA PMID:22683995; IMP (part of cellular response to UV) PMID:24289924; IMP PMID:27067600; IMP PMID:27248496; 5 more
- SMG1: involved in, IDA PMID:15175154; IBA
- MNDA: involved in, IMP PMID:17875758
- PRAP1: involved in, IDA PMID:23235459
- RPA1: involved in, IMP PMID:27248496
- ERCC8: involved in, IDA PMID:11782547
- APC: involved in, IDA PMID:14728717
- SPIDR: involved in, IDA PMID:23509288
- ZDHHC20 (zDHHC palmitoyltransferase 20): involved in, IDA PMID:41109928
- MCM10: involved in, IMP PMID:24726359
- UBR5: involved in, IDA PMID:12011095
- APLF: involved in, IDA PMID:17396150
- NUPR2: involved in, IDA PMID:25899918
- TAF9 (TATA-box binding protein associated factor 9): involved in, IC PMID:11278372
- RBM24: involved in, IMP PMID:24356969
- TOP2A (DNA topoisomerase II alpha): involved in, IDA PMID:16611985
- RAD18: acts upstream of or within, IDA PMID:25023518 | involved in, IDA PMID:22036607; IDA PMID:25931565; IEA
- TFDP3: involved in, IDA PMID:20559320
- ANKLE1: involved in, IDA PMID:22399800
- NKX3-1: involved in, IDA PMID:20395202
- RNF8: involved in, IDA PMID:20550933; IDA PMID:21911360; IDA PMID:22266820; IDA PMID:22373579; 2 more
- ZBTB38: involved in, IMP PMID:24726359
- PAXX: involved in, IDA PMID:25574025
- NFATC2: involved in, IMP PMID:17875758
- STXBP4: involved in, IDA PMID:19451233
- POLK: involved in, IDA PMID:28297716
- POLB: involved in, IMP PMID:21362556
- PARP4: involved in, NAS PMID:10477748
- RASSF1: involved in, IMP PMID:18566590
- TOPBP1: involved in, IDA PMID:12773567; IDA PMID:30898438; IDA PMID:35842428; IDA PMID:37165191; 1 more
- IRF7: involved in, TAS PMID:16979567
- MACROD2: involved in, IMP PMID:23474712; IBA
- PSMB3: involved in, NAS PMID:32134919
- GFI1: involved in, IDA (has input PRMT1; has input TP53BP1) PMID:29651020

Genes annotated directly: involved in, IBA (21):
- CSNK2A2 (casein kinase 2 alpha 2)
- FANCF (FA complementation group F)
- FANCI (FA complementation group I)
- FBXW4 (F-box and WD repeat domain containing 4)
- IGHMBP2 (immunoglobulin mu DNA binding protein 2)
- NRBP1 (nuclear receptor binding protein 1)
- NRBP2 (nuclear receptor binding protein 2)
- PLK5 (polo like kinase 5 (inactive))
- POLE3 (DNA polymerase epsilon 3, accessory subunit)
- PPP4R3A (protein phosphatase 4 regulatory subunit 3A)
- PPP4R3B (protein phosphatase 4 regulatory subunit 3B)
- PPP4R3C (protein phosphatase 4 regulatory subunit 3C)
- TRIP12 (thyroid hormone receptor interactor 12)
- UBA6 (ubiquitin like modifier activating enzyme 6)
- UBA7 (ubiquitin like modifier activating enzyme 7)
- VRK2 (VRK serine/threonine kinase 2)
- VRK3 (VRK serine/threonine kinase 3)
- WNK1 (WNK lysine deficient protein kinase 1)
- WNK2 (WNK lysine deficient protein kinase 2)
- WNK3 (WNK lysine deficient protein kinase 3)
- YY2 (YY2 transcription factor)

Genes annotated directly: involved in, IEA (13):
- CYREN (cell cycle regulator of NHEJ)
- PNKP (polynucleotide kinase 3'-phosphatase)
- CBL (Cbl proto-oncogene)
- BCCIP (BRCA2 and CDKN1A interacting protein)
- MBD4 (methyl-CpG binding domain 4, DNA glycosylase)
- CDK6 (cyclin dependent kinase 6)
- A8MVJ9
- MLH3 (mutL homolog 3)
- WRNIP1 (WRN helicase interacting protein 1)
- GCNA (germ cell nuclear acidic peptidase)
- REV3L (REV3 like, DNA directed polymerase zeta catalytic subunit)
- PMAIP1 (phorbol-12-myristate-13-acetate-induced protein 1)
- NBN (nibrin)

Genes annotated directly: involved in, ISS; IEA (6):
- BATF (basic leucine zipper ATF-like transcription factor)
- TTC5 (tetratricopeptide repeat domain 5)
- SIRT4 (sirtuin 4)
- AIM2 (absent in melanoma 2)
- FOXO1 (forkhead box O1)
- BBC3 (BCL2 binding component 3)

Complexes and other annotated entities (9):
- CRL4-DDB2 E3 ubiquitin ligase complex, CUL4A variant: involved in, EXP PMID:22118460
- CRL4-DDB2 E3 ubiquitin ligase complex, CUL4B variant: involved in, ISS
- mTORC1 complex: involved in, NAS PMID:17041623
- BRCA1-BARD1 complex: involved in, NAS PMID:16651405
- Caspase-2 PIDDosome: involved in, NAS PMID:15073321
- PA200-20S-PA200 double-capped proteasome complex: involved in, NAS PMID:32134919
- WICH chromatin remodelling complex: involved in, NAS PMID:19092802
- Methyltransferase complex, METTL3-METTL14: involved in, NAS PMID:37349284
- PA200-20S single-capped proteasome: involved in, NAS PMID:32134919

GO term: DNA damage response
Any process that results in a change in state or activity of a cell (in terms of movement, secretion, enzyme production, gene expression, etc.) as a result of a stimulus indicating damage to its DNA from environmental insults or errors during metabolism.
Identifier: GO:0006974
Synonyms: cellular DNA damage response; cellular response to DNA damage stimulus; response to genotoxic stress
Parent terms: is a cellular response to stress
Child terms with annotated genes: DNA repair (439); DNA damage tolerance (36); intrinsic apoptotic signaling pathway in response to DNA damage (62); signal transduction in response to DNA damage (138); telomere maintenance in response to DNA damage (15); DNA repair-dependent chromatin remodeling (27); broken chromosome clustering (2)
